homodimerization
Homo sapiens, Harmonizome dataset GeneRIF Biological Term Annotations

Set type: biological term
Association: gene-biological term associations from literature-supported statements describing functions of genes
Measurement: association by literature curation

Genes (63):
- ABCD2 (ATP binding cassette subfamily D member 2)
- ABCG2 (ATP binding cassette subfamily G member 2 (JR blood group))
- ADRB1 (adrenoceptor beta 1)
- AIF1L (allograft inflammatory factor 1 like)
- AIRE (autoimmune regulator)
- APP (amyloid beta precursor protein)
- BACE1 (beta-secretase 1)
- C5AR1 (complement C5a receptor 1)
- CASK (calcium/calmodulin dependent serine protein kinase)
- CD226 (CD226 molecule)
- CEBPB (CCAAT enhancer binding protein beta)
- CREBBP (CREB binding lysine acetyltransferase)
- CRLF2 (cytokine receptor like factor 2)
- DAPK1 (death associated protein kinase 1)
- DMPK (DM1 protein kinase)
- ELAVL1 (ELAV like RNA binding protein 1)
- ERBB2 (erb-b2 receptor tyrosine kinase 2)
- ESR1 (estrogen receptor 1)
- ETS1 (ETS proto-oncogene 1, transcription factor)
- FGF20 (fibroblast growth factor 20)
- FGF9 (fibroblast growth factor 9)
- FGFR1 (fibroblast growth factor receptor 1)
- FOSB (FosB proto-oncogene, AP-1 transcription factor subunit)
- GBP1 (guanylate binding protein 1)
- GFAP (glial fibrillary acidic protein)
- GH1 (growth hormone 1)
- IRF3 (interferon regulatory factor 3)
- JUN (Jun proto-oncogene, AP-1 transcription factor subunit)
- KHDRBS1 (KH RNA binding domain containing, signal transduction associated 1)
- LCK (LCK proto-oncogene, Src family tyrosine kinase)
- LHCGR (luteinizing hormone/choriogonadotropin receptor)
- MMP2 (matrix metallopeptidase 2)
- MMP3 (matrix metallopeptidase 3)
- MPL (MPL proto-oncogene, thrombopoietin receptor)
- MST1R (macrophage stimulating 1 receptor)
- MTF1 (metal regulatory transcription factor 1)
- MUC1 (mucin 1, cell surface associated)
- MYD88 (MYD88 innate immune signal transduction adaptor)
- NECTIN1 (nectin cell adhesion molecule 1)
- NECTIN4 (nectin cell adhesion molecule 4)
- NF1 (neurofibromin 1)
- NME1 (NME/NM23 nucleoside diphosphate kinase 1)
- NOD1 (nucleotide binding oligomerization domain containing 1)
- PDPK1 (3-phosphoinositide dependent protein kinase 1)
- PKD2 (polycystin 2, transient receptor potential cation channel)
- PLCB3 (phospholipase C beta 3)
- ROR2 (ROR family WNT receptor 2)
- SDC1 (syndecan 1)
- SDC2 (syndecan 2)
- SDC3 (syndecan 3)
- SDC4 (syndecan 4)
- SH2B1 (SH2B adaptor protein 1)
- SLC3A2 (solute carrier family 3 member 2)
- TFF1 (trefoil factor 1)
- TGFB1 (transforming growth factor beta 1)
- TGFBR1 (transforming growth factor beta receptor 1)
- TGFBR2 (transforming growth factor beta receptor 2)
- THRB (thyroid hormone receptor beta)
- TIGIT (T cell immunoreceptor with Ig and ITIM domains)
- TRPS1 (transcriptional repressor GATA binding 1)
- VDAC1 (voltage dependent anion channel 1)
- WNT3A (Wnt family member 3A)
- WNT5A (Wnt family member 5A)
